GO term: IgM B cell receptor complex
Species: Sus scrofa
Database: Gene Ontology annotations
Description: An IgM immunoglobulin complex that is present in the plasma membrane of B cells and is composed of two identical immunoglobulin heavy chains of the IgM isotype and two identical immunoglobulin light chains and a signaling subunit, a heterodimer of the Ig-alpha and Ig-beta proteins.
Identifier: GO:0071755
Parent terms: is a B cell receptor complex; is a IgM immunoglobulin complex
Aspect: cellular component
Evidence codes: IEA electronic annotation

Genes annotated directly (2):
- CD79A (CD79a molecule): part of, IEA
- CD79B (CD79b molecule): part of, IEA
